Organism: Drosophila melanogaster
Source: TransmiR v3, ChIP-seq

Level 1: binding at a predicted promoter (45):
dme-mir-9379 dme-mir-994 dme-mir-2501 dme-mir-308 dme-mir-4942 dme-mir-275 dme-mir-318 dme-mir-2a-2 dme-mir-33 dme-mir-2b-2 dme-mir-2493 dme-mir-9373 dme-mir-305 dme-mir-9375 dme-mir-3645 dme-mir-4919 dme-mir-279 dme-mir-281-2 dme-mir-92a dme-mir-4949 dme-mir-4964 dme-mir-4985 dme-mir-1005 dme-mir-9c dme-mir-4967
dme-mir-307a dme-mir-996 dme-mir-92b dme-mir-9b dme-mir-79 dme-mir-1016 dme-mir-995 dme-mir-2283 dme-mir-306 dme-mir-1009 dme-mir-4977 dme-mir-13b-2 dme-mir-4951 dme-mir-2a-1 dme-mir-4912 dme-mir-4914 dme-mir-10404 dme-mir-193 dme-mir-281-1 dme-bantam

Transcription factor: Art1 (Arginine methyltransferase 1)
